Organism: Homo sapiens
Source: Harmonizome dataset HMDB Metabolites of Enzymes
Set type: metabolite
Association: protein-metabolite associations by manual literature curation
Measurement: association by literature curation

Genes (34):
MOGAT3, CPT1B, DGAT2, DGAT1, APOA5, MOGAT1, MGLL, LPL, CD36, CES1, PNPLA4, APOA1, MTTP, APOC3, PNLIPRP2, LIPF, P4HB, MOGAT2, LIPE, APOE, PLB1, CPT2, PNLIPRP1, PNPLA3, APOA4,
SLC27A1, CETP, APOB, CEL, CPT1A, LIPC, PNLIP, LIPA, LIPG

Gene list: TG(22:1(13Z)/22:6(4Z,7Z,10Z,13Z,16Z,19Z)/18:4(6Z,9Z,12Z,15Z))
Link: http://www.hmdb.ca/metabolites/HMDB51895
